Phenotype: abnormal Brunner's gland morphology
Species: Mus musculus
Database: Mouse Genome Informatics, Mammalian Phenotype annotations of single-gene genotypes
Description: any structural anomaly of the branched acinotubular glands found in the submucosa of the duodenum located above the Sphincter of Oddi; their main function is to produce a mucus-rich alkaline secretion (containing bicarbonate) to protect the duodenum from the acidic content of chyme, provide an alkaline condition for the intestinal enzymes to be active (thus enabling absorption to take place), and lubricate the intestinal walls; they also secrete urogastrone, which inhibits parietal and chief cells of the stomach from secreting acid and their digestive enzymes
Identifier: MP:0012518
Synonyms: abnormal duodenal gland morphology; abnormal gland of Brunner morphology; abnormal glandula duodenales Brunneri morphology; abnormal glandula duodenales morphology
Parent terms: is a abnormal small intestine morphology; is a abnormal intestinal mucosa morphology; is a abnormal submucosal gland morphology
Child terms with annotated genes: dilated Brunner's gland (1); absent Brunner's glands (1)

Genes whose perturbation gives this phenotype (1):
- Cftr (CF transmembrane conductance regulator): Cftr<tm1Unc>/Cftr<tm1Unc> PMID:1380723

Further genes annotated to more specific terms (1):
Pdx1
